GO term: NAD+-protein-aspartate ADP-ribosyltransferase activity
Species: Arabidopsis thaliana
Database: Gene Ontology annotations
Description: Catalysis of the reaction: L-aspartyl-[protein] + NAD+ = 4-O-(ADP-D-ribosyl)-L-aspartyl-[protein] + nicotinamide.
Identifier: GO:0140806
Parent terms: is a NAD+-protein mono-ADP-ribosyltransferase activity
Aspect: molecular function
Evidence codes: IEA electronic annotation; ISS sequence or structural similarity

Genes annotated directly (3):
- AT5G22470 (poly ADP-ribose polymerase 3): enables, ISS; IEA
- PARP1 (poly(ADP-ribose) polymerase 2): enables, ISS; IEA
- PARP2 (poly(ADP-ribose) polymerase): enables, ISS; IEA
